Organism: Homo sapiens
Source: ChIP-Atlas target genes
Method: ChIP-seq peaks within 1 kb of the transcription start site, averaged over public experiments; at most 1,000 genes are listed

Genes ranked by mean peak score (41):
- MTRNR2L2 (MT-RNR2 like 2 (pseudogene))
- MTRNR2L8 (MT-RNR2 like 8 (pseudogene))
- RGPD2 (RANBP2 like and GRIP domain containing 2)
- RGPD1 (RANBP2 like and GRIP domain containing 1)
- MTRNR2L9 (MT-RNR2 like 9 (pseudogene))
- MTRNR2L10 (MT-RNR2 like 10 (pseudogene))
- CYP4F11 (cytochrome P450 family 4 subfamily F member 11)
- MTRNR2L6 (MT-RNR2 like 6 (pseudogene))
- USP17L5 (ubiquitin specific peptidase 17 like family member 5)
- USP17L30 (ubiquitin specific peptidase 17 like family member 30)
- USP17L29 (ubiquitin specific peptidase 17 like family member 29)
- USP17L28 (ubiquitin specific peptidase 17 like family member 28)
- USP17L27 (ubiquitin specific peptidase 17 like family member 27)
- USP17L26 (ubiquitin specific peptidase 17 like family member 26)
- USP17L25 (ubiquitin specific peptidase 17 like family member 25)
- USP17L24 (ubiquitin specific peptidase 17 like family member 24)
- MTRNR2L1 (MT-RNR2 like 1 (pseudogene))
- GAGE2C (G antigen 2C)
- GAGE2B (G antigen 2B)
- GAGE2A (G antigen 2A)
- GAGE8 (G antigen 8)
- GAGE2E (G antigen 2E)
- GAGE2D (G antigen 2D)
- GAGE13 (G antigen 13)
- GAGE7 (G antigen 7)
- GAGE6 (G antigen 6)
- GAGE5 (G antigen 5)
- GAGE4 (G antigen 4)
- GAGE12I (G antigen 12I)
- GAGE12F (G antigen 12F)
- GAGE12B (G antigen 12B)
- TMSB4Y (thymosin beta 4 Y-linked)
- USP17L22 (ubiquitin specific peptidase 17 like family member 22)
- USP17L20 (ubiquitin specific peptidase 17 like family member 20)
- SPATC1L (spermatogenesis and centriole associated 1 like)
- USP17L18 (ubiquitin specific peptidase 17 like family member 18)
- USP17L11 (ubiquitin specific peptidase 17 like family member 11)
- RAB3C (RAB3C, member RAS oncogene family)
- USP17L17 (ubiquitin specific peptidase 17 like family member 17)
- LRIF1 (ligand dependent nuclear receptor interacting factor 1)
- LAMP1 (lysosome associated membrane protein 1)

Factor: SMCHD1 (structural maintenance of chromosomes flexible hinge domain containing 1)
